Organism: Xenopus laevis
Source: Xenbase phenotype annotations

Genes whose perturbation gives this phenotype (2):
- mapt.L (microtubule associated protein tau L homeolog): morpholino injection PMID:25656701
- mapt.S (microtubule associated protein tau S homeolog): morpholino injection PMID:25656701

Phenotype: abnormal development of peripheral nerve
An abnormal development of the peripheral nerve.
Identifier: XPO:0133200
